# Tissue-resident memory T (TRM) cell, Skin

Organism: Homo sapiens
Source: CellMarker 2.0
Tissue: Skin
Condition: normal

Marker genes (1):
- CD69 (CD69 molecule): experiment (PMID 33483337)

Papers: Persistence of mature dendritic cells, T H 2A, and Tc2 cells characterize clinically resolved atopic dermatitis under IL-4Rα blockade. Science immunology 2021 (PMID 33483337)
